# goiter

Organism: Homo sapiens
Source: Rat Genome Database disease ontology annotations
Evidence codes: EXP inferred from experiment; IAGP association of genotype and phenotype; ISO sequence orthology

A thyroid gland disease that involves an abnormal enlargement of the thyroid gland.

Genes annotated directly (47):
- TPO (thyroid peroxidase): EXP from CTD PMID:12564727
- NF1 (neurofibromin 1): IAGP from ClinVar PMID:25741868
- DSP (desmoplakin): IAGP from ClinVar PMID:25741868
- CLCN5 (Cl-/H+ antiporter 5): EXP from CTD PMID:16306076
- KCND3 (potassium voltage-gated channel subfamily D member 3): IAGP from ClinVar PMID:25741868
- TNFRSF13B (TNF receptor superfamily member 13B): IAGP from ClinVar PMID:16007086
- SPG11 (SPG11 vesicle trafficking associated, spatacsin): IAGP from ClinVar PMID:18079167
- CR2 (complement C3d receptor 2): IAGP from ClinVar PMID:28492532
- NOTCH1 (notch receptor 1): IAGP from ClinVar PMID:25741868; IAGP from ClinVar PMID:28492532
- SLC39A13 (solute carrier family 39 member 13): IAGP from ClinVar PMID:28492532
- MPZ (myelin protein zero): IAGP from ClinVar PMID:14711881
- ITGAM (integrin subunit alpha M): IAGP from ClinVar PMID:25741868
- TGFB2 (transforming growth factor beta 2): IAGP from ClinVar PMID:22772368
- SLC26A4 (solute carrier family 26 member 4): EXP from CTD PMID:15279074; IAGP from ClinVar PMID:10874637; IAGP PMID:12974744; 1 more
- FANCG (FA complementation group G): IAGP from ClinVar PMID:25741868
- GINS1 (GINS complex subunit 1): IAGP from ClinVar PMID:28492532
- TG (thyroglobulin): EXP from CTD PMID:24582622 | susceptibility, IAGP PMID:1752952
- MED12 (mediator complex subunit 12): IAGP from ClinVar PMID:25741868; IAGP from ClinVar PMID:28492532
- MSH6 (mutS homolog 6): IAGP from ClinVar PMID:17531815; IAGP from ClinVar PMID:23621914
- COL5A2 (collagen type V alpha 2 chain): IAGP from ClinVar PMID:28492532
- CDH1 (cadherin 1): IAGP from ClinVar PMID:20921021; IAGP from ClinVar PMID:25186627
- WRN (WRN RecQ like helicase): IAGP from ClinVar PMID:25741868
- DICER1 (dicer 1, ribonuclease III): IAGP from ClinVar PMID:28492532
- NLRP3 (NLR family pyrin domain containing 3): IAGP from ClinVar PMID:11687797
- TEK (TEK receptor tyrosine kinase): ISO PMID:11397875
- SCN4A (sodium voltage-gated channel alpha subunit 4): IAGP from ClinVar PMID:1310898
- LRSAM1 (leucine rich repeat and sterile alpha motif containing 1): IAGP from ClinVar PMID:25741868
- CHEK2 (checkpoint kinase 2): IAGP from ClinVar PMID:10617473
- STK11 (serine/threonine kinase 11): IAGP from ClinVar PMID:25741868
- SCN11A (sodium voltage-gated channel alpha subunit 11): IAGP from ClinVar PMID:16199547; IAGP from ClinVar PMID:28492532
- CARD11 (caspase recruitment domain family member 11): IAGP from ClinVar PMID:17576681
- PLOD3 (procollagen-lysine,2-oxoglutarate 5-dioxygenase 3): IAGP from ClinVar PMID:28492532
- BRIP1 (BRCA1 interacting DNA helicase 1): IAGP from ClinVar PMID:16280053; IAGP from ClinVar PMID:25741868
- RPS20 (ribosomal protein S20): IAGP from ClinVar PMID:17576681
- CTNNA1 (catenin alpha 1): IAGP from ClinVar PMID:28492532
- GJB2 (gap junction protein beta 2): IAGP from ClinVar PMID:10376574
- DMD (dystrophin): IAGP from ClinVar PMID:28492532
- APC (APC regulator of Wnt signaling pathway): IAGP from ClinVar PMID:1316610
- COL12A1 (collagen type XII alpha 1 chain): IAGP from ClinVar PMID:25741868
- MITF (melanocyte inducing transcription factor): IAGP from ClinVar PMID:25741868
- CUBN (cubilin): IAGP from ClinVar PMID:25741868
- MYH11 (myosin heavy chain 11): IAGP from ClinVar PMID:25741868
- MCCC2 (methylcrotonyl-CoA carboxylase subunit 2): IAGP from ClinVar PMID:25741868
- MPO (myeloperoxidase): IAGP from ClinVar PMID:15108282
- NOD2 (nucleotide binding oligomerization domain containing 2): IAGP from ClinVar PMID:11385576
- MT-CO1 (mitochondrially encoded cytochrome c oxidase I): IAGP from ClinVar PMID:15647368
- LRP2 (LDL receptor related protein 2): IAGP from ClinVar PMID:25741868

Genes annotated directly: IAGP from ClinVar (4):
- UTRN (utrophin)
- SCAF1 (SR-related CTD associated factor 1)
- LRP5 (LDL receptor related protein 5)
- ASH1L (ASH1 like histone lysine methyltransferase)

Further genes annotated to more specific terms (79):
OGG1 TP53 IL2 CD40 TSHR HLA-DQB1 IL10 IL6 CAT CTLA4 SERPINE1 IL3 COL4A1 B3GNT2 HLA-DRB3 CCL2 TSHB CA1 IL6R C4B FOXI1 ADRB2 ESR2 TNF TNFRSF8
ADIPOQ TNFSF8 SCD PDCD1 DIAPH1 FKBP1B RNASET2 IFNG CD40LG C4A CD4 IL4 FAS GSTP1 PPARG STAT6 RSPO4 CLDN9 ENG HLA-DRB1 DNMT1 PTPN22 IL1A HLA-B KCNJ10
VDR IGF1 AAGAB BTNL2 OTOF MTHFR LTA ITGB3 PTEN HLA-DQA1 IL23R IFIH1 ICAM1 PTGS2 GC IGF1R TGFB1 IL1B STAT4 IL13 IL17A KIF1A IL18 VEGFA ARID5B
CYP1A1 ALPL FCRL3 IL1RN

Identifier: DOID:12176
Synonyms: goiters; goitre
Parent terms: is a thyroid gland disease
Child terms with annotated genes: Graves' disease (74); nodular goiter (11)
